Compound: GEVOTROLINE
Species: Homo sapiens
Database: Probes & Drugs

Targets (5):
- DRD2 (dopamine receptor D2): biochemical pActivity 6.98
- SIGMAR1 (sigma receptor chaperone 1): modulator
- HTR2C (5-hydroxytryptamine receptor 2C): biochemical pActivity 6.87
- HTR2A (5-hydroxytryptamine receptor 2A): biochemical pActivity 6.87
- HTR2B (5-hydroxytryptamine receptor 2B): biochemical pActivity 6.87
